Gene set: PMC10336256-BLOODA ADV-2022-009521-mmc1.pdf-18-ABL1 ABL1
Species: Homo sapiens
Database: Enrichr library Rummagene kinases
Study: PMC10336256
Set type: gene sets mined from supplementary tables of open-access papers
Resource: https://rummagene.com/

Genes (31):
ABL2 ACVR1 ACVR1B AJUBA AKT1 AKT2 AKT3 ALK APC APOBEC3B APOBEC3D APOBEC3F APOBEC3G APOBEC3H AR ARAF ARFRP1 ARHGAP35 ARID1A ARID1B ARID2 ARID5B ASH2L ASXL1 ASXL2
ATF1 ATM ATR ATRX AURKA AURKB
